Gene set: KPNSI9S
Species: Homo sapiens
Database: Harmonizome dataset CCLE Cell Line Gene CNV Profiles
Description: cell line derived from autonomic_ganglia (Cancer Cell Line Encyclopedia)
Set type: cell line
Association: gene-cell line associations by copy number variation of gene across cell lines
Measurement: copy number variation by microarray

High copy number (957):
R3HDM1 DKK2 SPHKAP NCKAP5 DAZ1 PRIMPOL PDCD1 RTP5 THAP4 LOC728323 OR2T11 SERTAD4-AS1 SERTAD4 SYT14 RPS4Y2 EIF1AY TTTY10 HSF2BP ATG4B DTYMK KDM5D BCORP1 TXLNGY TTTY14 HSD11B1
G0S2 UTP25 MIR4260 RGSL1 LINC00272 GLUL FAM163A TEDDM1 TOR1AIP2 TOR1AIP1 CEP350 NPHS2 TDRD5 LPGAT1 KCNH1 RD3 LINC00467 TRAF5 RBMY2EP RCOR3 NEK2 SLC30A1 TTTY5 RBMY2FP GREM2
PTPRC OR14I1 CR2 ZNF648 TTTY13 MIR4735 DISC2 PLXNA2 MAP10 NTPCR CAMK1G TRAF3IP3 C1orf74 IRF6 STX6 LINC01699 MR1 LAMB3 IER5 KIAA1614 DAZ2 SIPA1L2 RNASEL ATP6V1G3 LOC284648
RGS16 RGS8 CR1L CR1 INTS7 DYRK3 MAPKAPK2 IL10 IL20 IL19 CD55 IL24 NSL1 TATDN3 FLVCR1 FLVCR1-DT VASH2 ANGEL2 PTGS2 PLA2G4A RASSF5 MIR181B1 MIR181A1 TAF5L ABCB10
URB2 GYG2P1 SMYD2 RPS10P7 RPS6KC1 ZNF281 BATF3 NENF SNORA16B GARIN4 PACC1 MIR3122 EGLN1 MIR1537 OR2T10 PROX1 LINC00538 MIR4742 CNIH3 USP9Y ING5 ZNF692 DDX3Y ZNF672 MIR3124
SH3BP5L PGBD2 MAP3K21 RGS2 RGS13 CACNA1E RGS1 TEX35 MIR4424 C1orf220 UTY ATF3 RPS7P5 TSNAX LOC148696 MIR29C MIR29B2 ANGPTL1 TOR3A FAM20B NEU4 CD34 EXOC8 SPRTN SHCBP1L
MIR1278 GLRX2 MIR3121 LHX4-AS1 FLJ23867 QSOX1 LHX4 TYW1 CD46 DTL H3-3A CCNQP1 LINC00862 ERO1B GPR137B NID1 DHX9 YOD1 PFKFB2 C4BPA C4BPB FCAMR FCMR PIGR C1orf116
LGALS8-AS1 NPL MIR4427 KCNK1 HHAT RALGPS2 DDX59 KIF14 ZP4 LOC100130331 FBXO28 TP53BP2 PGBD5 ACTA1 NUP133 SPHAR DISP1 CSRP1 CENPF PPP2R5A LBR TMSB4Y CRB1 LEFTY2 SDE2
SNRPD2P2 GNG4 RAB4A LOC202181 LYPD8 RNF187 WDR26 CNIH4 MIR1231 MIR320B2 MIR5191 LAMC2 NR5A2 CCDC185 TLR5 LINC01139 H2BC26 MIR4666A H2AC25 SUSD4 NLGN4Y-AS1 NLGN4Y ZBTB41 LAMC1 ACBD3
MIXL1 KCNT2 TMEM63A MIR664A SNORA36B MIR194-1 MIR215 IARS2 TTTY15 LINC00582 RAB3GAP2 AURKAP1 HLX MTARC1 TTC13 ARV1 MIR1182 FAM89A FSAF1 LOC149373 GNPAT GGPS1 B3GALNT2 TBCE RO60
UCHL5 LINC02817 PFN1P2 LOC653513 BRINP2 HEATR1 LYST DUSP10 DEGS1 EIF2D NAV1 SRP9 CAPN8 RCSD1 MPZL1 ZBTB18 STUM PCNX2 LEMD1-AS1 SLC60A1 PARP1 LRRC37A2 DESI2 MIR205 MIR205HG
MIR135B CDK18 LOC284578 LEMD1 LEFTY1 PYCR2 NVL IKBKE PHLDA3 CAPN9 ABL2 UBE2T SLC35F3 MPC2 SLC45A3 TNNT2 LAD1 AGT TNNI1 RASAL2-AS1 LOC730102 ELF3 TIMM17A LMOD1 XPR1
GPR37L1 ELK4 LHX9 C1orf53 LOC284581 SLC26A9 PM20D1 RAB29 SLC41A1 NUCKS1 BPNT1 SLC30A10 EPRS1 RNU5F-1 DUSP5P1 LOC100130093 JMJD4 ZNF847P MIR5008 WNT9A SNAP47 GJC2 GUK1 PRSS38 IBA57
DENND1B ZNF678 WNT3A C1orf35 MRPL55 MIR3620 ARF1 RHOU F13B ASPM MIR3123 ADSS2 SHISA4 ACTN2 IPO9 TRIM17 COG2 H3-4 C1orf115 TRIM11 LIN9 SRGAP2 MARK1 CHRM3 TRIM67
GALNT2 LINC01347 EDEM3 MIR488 B4GALT7 PAPPA2 NSF PTPN14 STYXL2 HHIPL2 TAF1A GPA33 ODR4 OCLM PDC MAEL POGK TADA1 FMO9P MTARC2 MIR4671 MTR ACBD6 AVPR1B ILDR2
LGALS8 RUMY1 GPR161 SFT2D2 TIPRL CTSE EDARADD PSEN2 CAPN2 APOBEC4 NCF2 SMG7 SMG7-AS1 ARPC5 FH RGS21 MAP1LC3C RGS18 C1orf21 TMEM9 IGFN1 BRINP3 C1orf198 CYB5R1 KDM5B
PCAT6 ADIPOR1 DCAF6 RNPEP SEC16B PTPRVP PTPN7 ADORA1 ARL8A MYOG PPFIA4 KCTD3 LYPLAL1 TSEN15 COLGALT2 BTG2-DT BTG2 CHIT1 CHI3L1 EXO1 MIA3 FAM177B BROX AIDA PRKY
NEK7 PRG4 TPR LRRN2 LYPLAL1-AS1 TGFB2-AS1 MIR4753 GPATCH2 ASTN1 CREG1 POU2F1 GS1-279B7.1 IVNS1ABP CD247 TGFB2 KIAA0040 NMNAT2 SPMIP3 COQ8A XCL2 LOC100505918 MIR557 XCL1 CDC42BPA ANKRD36BP1
TBX19 SPATA45 TMEM183A DOK3 DDX41 TMED9 PDLIM7 FAM193B ITPKB TSPY8 TSPY1 DBN1 FAM197Y2 FAM197Y5 ADCY10 CATSPERE CCSAP CACNA1S ASCL5 GPR52 TSPY4 TSPY3 PPP1R12B MGAT4EP LOC148709
RABIF PKP1 RRP15 CHML OPN3 ZBED6 FMOD MIR4677 OPTC PRELP LAX1 SOX13 PLD5 SNORA77 LINC00260 ETNK2 REN ATP2B4 AMELY D2HGDH B3GALT2 LOC339529 TBL1Y TMEM81 HMCN1
LINC00628 LINC00210 DRC8 CNTN2 NFASC ARID4B RNF2 NIBAN1 RC3H1 MRPS14 CACYBP TNN KLHDC8A WDR64 TTTY16 KISS1 GOLT1A NUAK2 KIF21B COA6 TTTY12 COX20 HNRNPU RASAL2 KMO
KIF26B TTTY18 TTTY19 LGR6 ENAH KLHL12 DSTYK LINC02897 ZNF669 ZNF670 SCARNA3 SNRPE LINC00303 ZC3H11A TARBP1 RBBP5 MDM4 DNAH14 PIK3C2B PPP1R15B TTTY20 MIR3658 OBSCN SERPINC1 OR2L1P
OR2L5 MYBPH OR2AK2 MIR181A1HG TMCC2 LINC01354 RGL1 COP1 INAVA GPR25 TMCO1 HSD17B7 CCDC190 CAMSAP2 VN1R5 ZNF496 NLRP3 OR2B11 OR2W5 OR2C3 GCSAML-AS1 OR2G3 GCSAML OR2G2 PCDH11Y
DPT MIR3916 LOC440704 GAS5 ZBTB37 GAS5-AS1 SNORD80 SNORD81 SNORD79 SNORD47 SNORD44 SNORD78 SNORD75 SNORD76 SNORD74 SNORD77 TNFSF4 TNFSF18 LOC100506023 METTL13 SDCCAG8 OR2L3 OR2L2 OR2T4 OR2M1P
OR14C36 OR2T33 OR2M7 OR2T12 OR2M2 OR2M4 OR2M3 OR2M5 MIR199A2 DNM3OS MIR214 MIR3120 SUCO OR14A16 OR2W3 OR1C1 OR11L1 TRIM58 OR13G1 OR6F1 MGST3 FAM78B MIR921 LOC440700 ALDH9A1
LINC01341 USH2A LOC255654 RGS7 RBMY1A3P RGS4 SWT1 DDR2 CPA6 ZNF695 TTTY11 ATP1B1 LOC100505795 RBMY3AP CFHR5 MYOC VAMP4 ZNF124 LINC01132 IRF2BP2 LINC00184 CENPL PRDX6 SLC9C2 LOC339975
FASLG ZNF670-ZNF695 OR2T6 GAL3ST2 PIGC C1orf105 OR2L8 OR2T8 RHEX RXRG LMX1A NSFP1 LRRC52 SCCPDH TFB2M OR2T1 NUF2 TGIF2LY TRMT1L SLC19A2 BLZF1 CCDC181 SCYL3 METTL18 KCNK2
PYHIN1 DARS2 KLHL20 LOC730159 AHCTF1 TOP1P1 LOC400794 CNST TNR OR10K2 OR10T2 OR10R2 OR10K1 LOC645166 LINC01193 UCK2 CFHR2 CD1B CD1E FMO4 FIRRM LINC00626 F5 MIR3119-1 NTMT2
MIR3119-2 SELP SELL PRRC2C P2RX2 LRCOL1 OR10J3 AIM2 FCER1A IFI16 CADM3 ACKR1 CADM3-AS1 ANKRD45 AKT3 OR10J1 CRP APCS OR2L13 CYCSP52 ETV3 ETV3L LRRC71 MIR765 ARHGEF11
MIR556 SPATA46 UAP1 FCRL6 DUSP23 CFAP45 VSIG8 SLAMF8 SNHG28 ESRRG CD5L CD1C CD1A PLEKHA6 SH2D2A LOC646268 INSRR POLE NTRK1 PEAR1 XGY2 SRY ZFY SELE RPS4Y1
LINC00278 OR10J5 DUSP12 LINC01142 SLC16A14 GORAB SP140 FCRL1 FMO6P MIR1295A MIR1295B FMO3 MIR4654 C1orf226 UHMK1 SH2D1B LINC01133 PIGM KCNJ10 TAGLN2 IGSF9 IGSF8 KCNJ9 ATP1A2 SLAMF9
FCRL2 CD1D CRABP2 MRPL24 METTL25B ISG20L2 HDGF PEA15 DCAF8 CASQ1 PRRX1 FCRL5 KIRREL1 PRCC KIFAP3 NME7 SLAMF6 FCRLB CFAP126 SP110 FMO2 PABPC1P2 MROH9 LYPD1 DNER
FMO1 FCRL4 LRRC37A OR2G6 SCARNA5 SCARNA6 FCRL3 ATG16L1 PEX19 NHLH1 PDE6D COPS7B MIR1471 NPPC PTMA TSACC PMF1 BGLAP PMF1-BGLAP PAQR6 CCT3 TTC24 GPATCH4 NAXE SP100
HAPLN2 VHLL GLMP TMEM79 SMG5 DNM3 EPHX1 LY9 OLFML2B PID1 IQGAP3 FCRLA B4GALT3 USP21 UFC1 PPOX ADAMTS4 NIT1 DEDD PFDN2 KLHDC9 SDHC MPZ LILRA3 NOS1AP
SPATA17 FBXO36 POU5F1P4 FBRSL1 MIR5001 RABL2B NEU2 SLAMF7 SAG DGKD ARMC9 SLAMF1 MEF2D SCARNA4 INPP5D SNORA80E MSL3B HJURP KHDC4 CD84 SUMO1P3 NCSTN COPA PSMD1 HTR2B
NGEF C2orf72 MIR9-1HG MIR9-1 LOC151475 SPATA3 SPATA3-AS1 BAGE CAB39 USP40 B3GNT7 NF1P2 NES MIR4777 BCAN EIF4E2 LOC151484 GPR55 SPP2 RHBG ARL17B ITLN1 SNORC CD244 UGT1A1
LOC100286922 VANGL2 ARL4C ACVR2A NR1I3 MIR5187 TOMM40L FCER1G APOA2 NDUFS2 TSTD1 USF1 ARHGAP30 NECTIN4 ITLN2 F11R ORC4 TRIP12 LINC00471 NUCLEOLIN NMUR1 SNORD20 SNORA75 SNORD82 ZEB2-AS1
MIR555 SLC25A44 SEMA4A CCDC74A TIGD1 RGS5 PBX1 RIT1 SYT11 RXFP4 ITM2C SSR2 MIR4269 MSTO1 RAB25 LAMTOR2 MEX3A ARHGAP15 PCP4L1 CD48 LINC03124 CDRT15P3 RUSC1-AS1 RUSC1 UBQLN4
CHRND CHRNG ECEL1 NDUFA10 LOC150935 PRSS56 ALPI

Low copy number (591):
SHPRH, RRM2, SIMC1, ZC4H2, SYNPO2, CCDC93, PADI6, PADI4, FBXW9, WDR83OS, MAN2B1, WDR83, DHPS, ALDH4A1, TAS1R2, MIR4695, TNPO2, KLHDC7A, NIPAL3, IFNLR1, MIR378F, GRHL3, MYOM3, PNRC2, SRRM1,
ELOA, RPL11, FAM43B, ELOA-AS1, ID3, NBL1, PITHD1, HMGCL, LYPLA2, GALE, EMC1, PLA2G2D, RNF186, MUL1, CAMK2N1, CNR2, FUCA1, LINC01141, MRTO4, LOC100506730, PLA2G2E, OTUD3, PLA2G2A, PLA2G2C, PLA2G2F,
UBXN10, VWA5B1, SDHB, CPLANE2, ARHGEF19, NECAP2, ATP13A2, SZRD1, FBXO42, MIR577, UGT8, CROCCP3, UQCRHL, DDI2, SLC25A34, AGMAT, FBLIM1, DNAJC16, CASP9, TMEM82, CELA2B, PLEKHM2, MICOS10, MICOS10-NBL1, SRSF10,
MIR4684, C1QA, EPHA8, LDLRAD2, HNRNPR, ZNF436-AS1, ZNF436, TEX46, MIR4253, ZBTB40, HP1BP3, E2F2, WNT4, CDA, SH2D5, ASAP3, KIF17, CTRC, PINK1, EFHD2, PRAMEF17, FHAD1, PRAMEF16, LINC00339, PRAMEF20,
LOC391003, PRAMEF19, TMEM51, CDC42, TMCO5B, ARLN, MYOZ2, FABP2, MTOR-AS1, ANGPTL7, MTOR, SRM, EXOSC10, TRAM1L1, TARDBP, MASP2, CIROZ, LOC645513, SNHG8, NDST3, SNORA24, CEP170P1, ACAP3, MIB2, B3GALT6,
TMEM240, ATAD3A, C1QTNF12, FNDC10, SSU72, TTLL10, SCNN1D, PUSL1, MXRA8, INTS11, DVL1, MIR429, MIR200A, MIR200B, CPTP, TAS1R3, ISG15, TNFRSF18, HES4, METTL14, EPHA2, CELA3B, IFFO2, MIR1973, ZNF791,
ANKRD50, ARSJ, MIR1243, SYT1, ACTL8, IL22RA1, AKR7A3, LOC284632, SLC66A1, RCAN3AS, RUNX3, AKR7A2, RCAN3, STPG1, MIR2054, CLIC4, FAT4, SRARP, ZBTB17, SPEN-AS1, KLHL17, PLEKHN1, PERM1, NOC2L, SAMD11,
MFAP2, C1QC, HTR1D, MIR3115, KDM1A, TMEM51-AS1, ALPL, DDOST, EIF4G3, NBPF3, LOC100130417, EXOSC9, CCNA2, USP53, ARHGEF10L, ANXA5, PP12613, SMIM43, DFFA, CENPS, CENPS-CORT, CORT, PGD, FBXO6, MAD2L2,
FBXO2, FBXO44, UBIAD1, DISP3, MIR4632, RNU6-48P, DRAXIN, NPPB, NPPA, NPPA-AS1, KIAA2013, CFAP107, HES5, DHRS3, AADACL4, TTC34, PLCH2, MMEL1, PRAMEF12, SPRY1, CETN4P, BBS12, THAP3, PHF13, DNAJC11,
AP1AR, FAM241A, TIFA, NEUROG2, MIR302A, MIR302B, MIR302C, MIR367, MIR302D, LARP7, FGF2, NUDT6, TMEM52, CALML6, PADI3, GABRD, LINC01342, PIK3CD-AS1, PIK3CD, MAD2L1, SMR3A, GPR157, MIR34A, SLC2A5, SLC2A7,
ENO1-AS1, ENO1, CA6, PDE5A, MIR133A1, MIR1-2, RIMBP3, TMEM191B, PI4KAP1, RSRP1, SYF2, SMR3B, AADACL3, UBE2J2, TNFRSF4, SDF4, TMEM278, VWA1, ANKRD65, AURKAIP1, MRPL20, LOC148413, CCNL2, PAFAH2, EXTL1,
CEP85, SH3BGRL3, CATSPER4, CNKSR1, LDLRAP1, STMN1, TRIM63, SLC30A2, PAQR7, AUNIP, MIR3917, MTFR1L, SELENON, LOC646471, ZNF593, FAM110D, TESC, PDIK1L, RPS6KA1, MIR1976, HMGN2, CRYBG2, UBXN11, CD52, NCMAP,
RCC2, AKR7L, UBR4, PADI2, IL21, IL2, BBS7, SPEN, RAP1GAP, LOC100506801, TCEA3, USP48, CELA2A, GRWD1, GRIN2D, RBP7, PLA2G5, LZIC, NMNAT1, GNB1, CTNNBIP1, FAM41C, MIB1, MIIP, AGTRAP,
CLCN6, MTHFR, SKI, PLOD1, FAAP20, TNFRSF1B, LINC01091, PRXL2B, TAS1R1, MIR4251, PRDM16-DT, ACTRT2, ZGRF1, UBE4B, LINC00115, PSMB7, VAMP3, PRSS12, PEX10, SLC45A1, MACO1, MST1P2, ATAD3B, ATAD3C, MAN1C1,
MIR4417, LIN28A, DHDDS, ZNF683, MDS2, AJAP1, HTR6, BLTP1, PDPN, NADK, MIR4689, ABHD3, TNFRSF8, MFN2, LOC284661, RER1, LOC115110, PANK4, CWH43, PRDM5, LINC01128, UTS2, KIF1B, MST1L, NOL9,
PLEKHG5, TNFRSF25, MIR4252, HES2, ESPN, FGF9, CROCCP2, MIR551A, TMCO4, SORCS1, ADAD1, EPHB2, LRRC38, CASZ1, RPL22, HES3, GPR153, RNF207, ICMT, TPRG1L, WRAP73, MIR548AC, LUZP1, LOC100129534, SMIM1,
GFOD3P, TNFRSF14, LINC01134, LINC01346, LRRC47, DFFB, C1orf174, ALPK1, DDX47, RPL13AP20, TNIP3, PRAMEF10, PRAMEF4, SPSB1, PER3, TNFRSF9, PARK7, ERRFI1, TMEM201, GATA6, PADI1, PAX7, C1QB, CHD5, KCNAB2,
TXNRD1, EID3, CCDC27, ZBTB48, AFG2A, CAPZB, NBPF1, ACOT7, MMP23B, SLC35E2B, TMEM50A, AGRN, RNF223, ARHGEF16, LOC285768, NDST4, IGSF21, HSPG2, MORN1, KLHL21, MEGF6, MMP23A, H6PD, CFAP74, CEP104,
C1orf159, NDNF, CTAGE1, HNRNPCL2, PRDM2, SPATA21, TRIM64B, RERE, NPHP4, TP73, CLSTN1, SACS, FMN1, BTNL8, RHCE, TRPC3, OR4C11, VPS13D, BTNL3, GRIK4, ELOVL6, ANK2, FAM131C, SORCS3, NELL1,
CRIM1, CDK11A, CDK11B, SLC35E2A, PSG9, SCML4, CLCNKB, PRKCZ, ECE1, SEC24D, NAPG, VAPA, CLSTN2, CIDEA, CEP76, PTPN2, PSMG2, AFG3L2, TUBB6, KAZN, CHMP1B, MIR4741, RBBP8, TWSG1, RALBP1,
NDUFV2, LOC400736, TXNDC2, RAB12, SEH1L, PRELID3A, SPIRE1, ADCYAP1, TYMS, TYMSOS, CLUL1, CETN1, LINC00470, MPPE1, PPP4R1, CAMK2D, USP14, THOC1, NDC80, GPRC5A, LOC100192426, LRRC30, CEP192, METTL4, ESPNP,
YES1, GNAL, ANKRD12, PRAMEF15, PRAMEF9, PRAMEF14, CBX3P2, MTCL1, LINC00668, SH3GL2, PRAMEF11, ARHGAP28, SMCHD1, APCDD1, MYL12B, LINC00526, ROCK1P1, TAF4, BCL11B, PSG4, PRDM16, LOC727896, LPIN2, MIR3976, TMEM200C,
SLC25A33, SMARCB1, DLGAP1-AS1, MIR4317, AKAIN1, LINC00667, DLGAP1-AS3, MYL12A, NOMO1, PEX14, ZBTB14, TGIF1, MYOM1, HCG4B, NPIPA1, DLGAP1-AS5, CABYR, SHISA9, EMILIN2, HSPB7, RMC1, LOC284344, MIR320C2, NPC1, EPB41L3,
CELA3A, PIEZO2, CABLES1, TTC39C, ANKRD29, RAB31, RGS6, RIOK3, UPK3BL1, POLR2J2, LOC644669, LAMA1, ENOSF1, RASA4, MIR548AI, LAMA3
